# GOBP_MITOCHONDRIAL_RNA_PROCESSING

Organism: Mus musculus
Source: MSigDB 2026.2.Mm, GO biological process

mitochondrial RNA processing

Members (27):
Angel1, Angel2, Cdk5rap1, Elac2, Fastk, Fastkd1, Fastkd2, Fastkd3, Fastkd5, Gtpbp3, Hsd17b10, Lrpprc, Mettl8, Mto1, Mtpap, Pnpt1, Prorp, Rpusd4, Slirp, Supv3l1, Tbrg4, Trit1, Trmt10c, Trmt5, Trmu,
Trnt1, Trub2

Exact source: GO:0000963
